# establishment of monopolar cell polarity (GO:0061162)

Organism: Homo sapiens
Source: miEAA, GO Annotations indirect mature

microRNAs (14):
- hsa-let-7a-5p
- hsa-let-7b-5p
- hsa-let-7f-5p
- hsa-miR-106b-5p
- hsa-miR-17-5p
- hsa-miR-193b-3p
- hsa-miR-20a-5p
- hsa-miR-20b-5p
- hsa-miR-377-3p
- hsa-miR-485-3p
- hsa-miR-485-5p
- hsa-miR-519d-3p
- hsa-miR-7-5p
- hsa-miR-93-5p
